Organism: Homo sapiens
Source: Enrichr library Virus-Host PPI P-HIPSTer 2020
Set type: human proteins that interact, or are predicted to interact, with a virus or viral protein
Resource: http://phipster.org/

Genes (142):
ABI1, ABI3, ABL1, AHCY, ANTXRL, APP, ARHGAP31, ARHGEF37, ARHGEF4, ARRB2, ARTN, ASAP1, ATM, B2M, BAG3, BAG6, BCAR1, BRCA1, BRD4, CBX5, CCNT1, CD2AP, CD8A, CDK2, COPB1,
CSNK2A1, CTNNB1, CUL1, CUL3, CYLD, DAAM2, DGKD, DIAPH1, DOCK1, EGFR, ELAVL1, EP300, EP400, ERVK-10, ERVK-11, ERVK-18, ERVK-19, ERVK-25, ERVK-6, ERVK-7, ERVK-8, ESPN, ESR1, EVL, EZR,
FASLG, FMNL1, FN1, FYN, GAB1, GAB2, GAB3, GAB4, GIN1, GRAPL, GRB2, GSK3B, HCK, HERVK_113, HOXB2, HSP90AB1, HSPA4, HSPA5, HTT, ILK, IRS2, IRS4, KIR3DS1, KMT2B, KRABD2,
LCK, LCP2, LILRB1, LILRB2, LMTK3, LYN, MNMIP1, MSN, MYC, NCK1, NDUFA9, NFATC4, NPM1, PCLO, PEG10, PFAS, PLCG1, PML, PPP1R13B, PSMB2, PSMD1, RAD23B, RBM27, RIMBP3B, RPS4X,
SCAND3, SFN, SH3RF3, SH3YL1, SIRT1, SP1, SQSTM1, SRC, SRPK2, STAC2, STAT1, STAT3, STMN4, SUMO1, SUMO2, SYVN1, TARS1, TBP, TBPL2, TERF1, TERF2, TP53, TRIB3, TRIM28, U2AF2,
UBC, UBD, VARS1, VAV1, VCAM1, VCP, WAS, WASF1, WT1, YWHAB, YWHAE, YWHAG, YWHAH, YWHAQ, YWHAZ, ZIC5, ZNF526

Gene list: Simian foamy virus full_polyprotein 1..1146 (gene: pol)
